Organism: Xenopus tropicalis
Source: Alliance of Genome Resources disease annotations
Evidence codes: IEA electronic annotation

Associated genes (1):
- cyfip2 (cytoplasmic FMR1 interacting protein 2): implicated via orthology, IEA based on CYFIP2 (Hsa)

Disease: developmental and epileptic encephalopathy 65
A developmental and epileptic encephalopathy characterized by onset in the first months to years of life of various types of intractable seizures, severe to profound psychomotor developmental delay, and mild facial dysmorphism that has material basis in heterozygous mutation in the CYFIP2 gene on chromosome 5q33.
Identifier: DOID:0080430
Synonyms: CYFIP2-related condition; CYFIP2-RELATED NEURODEVELOPMENTAL DISORDER; DEE65; early infantile epileptic encephalopathy 65; EIEE65
Parent terms: is a early infantile epileptic encephalopathy; is a autosomal dominant disease; is a developmental and epileptic encephalopathy
